Organism: Homo sapiens
Source: Enrichr library Allen Brain Atlas 10x scRNA 2021
Set type: marker genes of a cell type
Resource: https://portal.brain-map.org/

Up-regulated or higher (158):
AADAT, AAGAB, ABCA1, ABCD2, ABHD12, ACTN4, ADIPOR2, AFG2A, AGAP3, ANTXR2, ANXA6, API5, ARHGAP27P1, ARHGAP35, ARHGAP39, ARHGEF25, ARMH4, ASPNAT, ATP5MJ, BZW2, CA11, CASC15, CCDC146, CEP162, CEP295,
CFDP1, CKMT1B, CNKSR3, CNTNAP1, COA8, DBT, DDX46, DDX52, DISP1, DMAC1, DMTN, DNAJC24, DYSF, EDA, EDRF1, EFCAB11, EIF2AK2, EIF4E, FAM151B, FBXW8, FEZ2, FLOT1, FNDC3B, FXYD7, GABPA,
GBE1, GEN1, GLB1L3, GNAI3, GOLGA3, GPAT3, GUSBP4, HIF1A, IDE, IMMP1L, ITPK1, KBTBD3, KCNA2, KHDRBS1, KLF13, LAMA4, LAMTOR3, LINC02693, LOC100130691, LOC100996732, LOC101927268, LOC101927359, LOC101927579, LOC101927768, LOC102724947,
LOC105369580, LOC105372003, LOC105374676, LOC105376836, LOC105379057, LRRC37B, LYSMD4, LZTS3, MACIR, MAMDC2, MAP2K6, MFAP3L, MMD, MMS22L, MRAS, MRPL1, MSANTD2, MSRB3, MYO9B, MZT1, NAF1, NARS2, NFIC, NIM1K, NME9,
NMRK1, NUP54, PABPC1, PAIP2, PDPK1, PIN1, PLRG1, PNMA3, PRCP, PRRT2, PTGES3, RAC1, RC3H2, RIMKLA, RNF10, RPL6, RSBN1L, RSU1, RUNDC3A, SACM1L, SELENOF, SGPL1, SHFL, SLC12A6, SLC18B1,
SLC30A4, SLC37A3, SLC6A7, SNX30, STAU1, STRAP, TADA2A, TAF3, TGFBR1, TIGAR, TIPRL, TMEM237, TPPP, TRRAP, TSHZ1, TTC9C, TXNL1, TYW1B, UBE2E1, UBE2G1, USH2A, USP49, VAMP1, WAPL, WASHC4,
WDTC1, YPEL2, YTHDF3, ZDHHC11B, ZMAT3, ZNF767P, ZNF800, ZSCAN25

Down-regulated or lower (9):
LRRTM4 NFIB EPHA6 ARNT2 TENM3 CDH8 MAF GRIK3 CDH9

Gene list: Human Exc L5 THEMIS VILL
